dextroamphetamine
Homo sapiens, DSigDB

Evidence: text mining of abstracts

Genes named with it (90):
- WDTC1 (WD and tetratricopeptide repeats 1): PMID 23824341, 22504825, 21847998, 21284297, 20960204, 24484197
- CYP2B6 (cytochrome P450 family 2 subfamily B member 6): PMID 23076592, 24709279, 23376530, 21939362, 23702303, 21427058
- GAD2 (glutamate decarboxylase 2): PMID 23876745, 19949321, 24239560, 24131590, 20865248, 23238039
- EPHB2 (EPH receptor B2): PMID 20138971, 21809008, 22525469, 20620199, 21181116
- REXO1L1P (REXO1 like 1, pseudogene): PMID 20948961, 23619767, 22229406, 21999101, 24250575, 24433785
- TOR1A (torsin family 1 member A): PMID 20132487, 20132487, 22659308, 22659308, 22579992, 22579992
- GRM5 (glutamate metabotropic receptor 5): PMID 22139452, 22139452, 20498134, 22968082, 20180623, 20180623
- HLP (hyperkeratosis lenticularis perstans): PMID 24343343, 21456632, 22515965, 22310298, 21251308
- HCRTR1 (hypocretin receptor 1): PMID 21307957, 19737591, 21285875, 19596018, 22361264
- GRIA1 (glutamate ionotropic receptor AMPA type subunit 1): PMID 23747591, 20864528, 23345217, 24354924, 24231469, 20089902
- GCH1 (GTP cyclohydrolase 1): PMID 20551914, 22692568, 21078367, 24753218, 23574629, 20412389
- AKR1B1 (aldo-keto reductase family 1 member B): PMID 22247615, 20045047, 20398951, 21075145, 20211643, 23200735
- CYREN (cell cycle regulator of NHEJ): PMID 21134359, 23246855, 20118741, 22343129, 20063432, 24107764
- PITX2 (paired like homeodomain 2): PMID 23786078, 20711186, 19958389, 24671997, 23785337, 24513972
- OXTR (oxytocin receptor): PMID 20232054, 20232054, 19615387, 19853007, 21070509, 21070509
- ACHE (acetylcholinesterase (Yt blood group)): PMID 24893294, 22832793, 21787625, 23245536, 24211793, 22739540
- PALLD (palladin, cytoskeletal associated protein): PMID 22961900, 22003017, 20629703, 22221793, 23940789, 19747538
- MAPK3 (mitogen-activated protein kinase 3): PMID 23201445, 23201445, 24406899, 24211529, 22357848, 21372109
- LIF (LIF interleukin 6 family cytokine): PMID 22721710, 24797531, 20830925, 20553992, 23591565
- SLC7A1 (solute carrier family 7 member 1): PMID 21499268, 23769696, 24874794, 23536217, 20948961, 23796667
- TRAPPC9 (trafficking protein particle complex subunit 9): PMID 24624200, 21508534, 20223277, 22000761, 23762632
- PVALB (parvalbumin): PMID 24888524, 22001174, 23321812, 21562483, 23608161
- SLC18A2 (solute carrier family 18 member A2): PMID 23123945, 24753218, 20169578, 21272013, 21050177, 23216354
- ATP8A2 (ATPase phospholipid transporting 8A2): PMID 21632027, 20036412, 23014793, 24711834, 23142650, 19605603
- MAOB (monoamine oxidase B): PMID 23888750, 21354322, 21354322, 23506388, 19902350, 23216354
- TAAR1 (trace amine associated receptor 1): PMID 22037049, 22037049, 22079347, 22079347, 24354319, 24354319
- LNPEP (leucyl and cystinyl aminopeptidase): PMID 21409422, 24196985, 20845708, 23994085, 24647952, 24758756
- CYP2C8 (cytochrome P450 family 2 subfamily C member 8): PMID 22797327, 24452743, 21939362, 21939362, 21456632, 23702303
- BORA (BORA aurora kinase A activator): PMID 22116313, 22963928, 21819787, 22092008, 20114135, 20140665
- SLC6A3 (solute carrier family 6 member 3): PMID 20598739, 21574722, 24210285, 23123945, 22805599, 20584106
- OPTN (optineurin): PMID 24217638, 23014793, 20153439, 19655299, 19655299
- HTR4 (5-hydroxytryptamine receptor 4): PMID 22227331, 19949322, 22358079, 24145075, 24287377, 22285322
- SLC18A1 (solute carrier family 18 member A1): PMID 24852055, 21187125, 20169578, 22193525, 22314940, 21939588
- KRT6B (keratin 6B): PMID 23623962, 22516319, 20933596, 20589742, 23020286
- IDE (insulin degrading enzyme): PMID 22435049, 24820626, 22922600, 21732538, 23076832, 22826345
- PRRT2 (proline rich transmembrane protein 2): PMID 22272765, 21281661, 22514303, 20817751, 24359811, 20626559
- MPO (myeloperoxidase): PMID 23536217, 22922334, 24239819, 20573401, 22655377, 20334163
- UGCG (UDP-glucose ceramide glucosyltransferase): PMID 22763616, 23736281, 22138164, 22138164, 19759529
- PLAU (plasminogen activator, urokinase): PMID 21133924, 22133428, 24406899, 24920904, 23644055, 20340164
- DNASE1L3 (deoxyribonuclease 1L3): PMID 22491805, 20017726, 20470659, 24662914, 21352832
- RNASEH2A (ribonuclease H2 subunit A): PMID 20600661, 24115049, 24225225, 24225225, 24225225, 20118172
- NONO (non-POU domain containing octamer binding): PMID 23229307, 19737591, 21285875, 22516319, 19596018, 21061851
- MAS1 (MAS1 proto-oncogene, G protein-coupled receptor): PMID 21904088, 22884611, 21654872, 22136094, 21678370
- SLC25A20 (solute carrier family 25 member 20): PMID 19718651, 21812875, 24265191, 20422365, 22313530, 22445601
- DHDDS (dehydrodolichyl diphosphate synthase subunit): PMID 22504825, 23810580, 24359811, 24126971, 23851624, 21723935
- CYGB (cytoglobin): PMID 22871608, 23297353, 24530164, 24851834, 20683389, 22797327
- BCL2 (BCL2 apoptosis regulator): PMID 20036412, 23014793, 23820845, 20153439, 21333729
- KCNJ3 (potassium inwardly rectifying channel subfamily J member 3): PMID 24056436, 21624627, 24980029, 21529882, 22780223, 22534122
- RPS19 (ribosomal protein S19): PMID 20974185, 23797878, 20013116, 20580749, 21537941, 24186076
- TSPAN1 (tetraspanin 1): PMID 21300706, 20534835, 23912772, 22155208, 21809008, 21669025
- GRM2 (glutamate metabotropic receptor 2): PMID 21832989, 20585759, 22445601, 24821401, 24231469, 24535653
- NGF (nerve growth factor): PMID 20138971, 22525469, 19559085, 21907308, 23076832
- GHSR (growth hormone secretagogue receptor): PMID 20559820, 20559820, 21903141, 21054685, 21054685, 21310553
- P2RY2 (purinergic receptor P2Y2): PMID 23912772, 19074531, 23949956, 20962361, 24380961, 24589889
- STAR (steroidogenic acute regulatory protein): PMID 21693180, 23200735, 20667998, 22674924, 21427058, 22372587
- BBS9 (Bardet-Biedl syndrome 9): PMID 19945359, 20638346, 23708280, 22626893, 23958133, 23708538
- GFAP (glial fibrillary acidic protein): PMID 23150521, 23178526, 20963817, 21704677, 23949956, 20192945
- RGPD4 (RANBP2 like and GRIP domain containing 4): PMID 24084570, 20618446, 22193724, 22193724, 24513972
- GRM3 (glutamate metabotropic receptor 3): PMID 21832989, 22445601, 24535653, 24053122, 22850437
- NDOR1 (NADPH dependent diflavin oxidoreductase 1): PMID 21368124, 21368124, 22155208, 21112344, 24211371, 22361156
- SLC52A2 (solute carrier family 52 member 2): PMID 21315585, 20818582, 21939362, 22310298, 22466357
- ARTN (artemin): PMID 21661048, 23178526, 21375485, 21929871, 20201848, 21704677
- CNR1 (cannabinoid receptor 1): PMID 23574444, 22426202, 22426202, 22016780, 22016780, 24132958
- LDHA (lactate dehydrogenase A): PMID 22976438, 24161463, 24791011, 22897171, 20083397, 21333729
- NR3C1 (nuclear receptor subfamily 3 group C member 1): PMID 23797878, 21632027, 21887496, 21887496, 24574986, 21537941
- AURKB (aurora kinase B): PMID 19891736, 24231469, 23710594, 21939362, 23707483, 21784415
- WASF2 (WASP family member 2): PMID 21037922, 23243950, 20004662, 22165864, 22842792, 24100198
- IL6 (interleukin 6): PMID 22492368, 24930842, 20374443, 22133515, 22133515
- INS (insulin): PMID 22844543, 23354537, 24647952, 21969871, 22357848, 20113472
- PPP1R1B (protein phosphatase 1 regulatory inhibitor subunit 1B): PMID 23303063, 22367616, 20720111, 21564097, 22820052
- AMPH (amphiphysin): PMID 20035836, 22487249, 22062587, 23540449, 23736314, 21811446
- GSTK1 (glutathione S-transferase kappa 1): PMID 22236720, 21287988, 23623483, 24490620, 22012874
- TACR2 (tachykinin receptor 2): PMID 23574629, 20580749, 20145109, 21508935, 20813060, 23657438
- EREG (epiregulin): PMID 23504772, 21137390, 20368127, 24773485, 20821664, 23583632
- PRDX2 (peroxiredoxin 2): PMID 21811445, 24582716, 22083890, 24227722, 24227722
- REG3A (regenerating family member 3 alpha): PMID 24969625, 21316929, 20211191, 20211191, 21277173, 21113004
- CASP3 (caspase 3): PMID 22032520, 21635867, 24863870, 23820845, 21333729, 22983118
- HTT (huntingtin): PMID 23157166, 23798435, 20309529, 21633976, 22450171, 20394820
- BDNF-AS (BDNF antisense RNA): PMID 23689674, 23872394, 23872394, 22391435, 21570990, 22521816
- PRCP (prolylcarboxypeptidase): PMID 22116313, 21183299, 20561963, 24662914, 20865248, 23806621
- PRL (prolactin): PMID 20529762, 20381603, 20466795, 21768606, 22005052, 19853007
- NPY (neuropeptide Y): PMID 20096928, 22182781, 22732442, 24131590, 24225225, 24597972
- HESX1 (HESX homeobox 1): PMID 21530638, 23756139, 23572211, 20963817, 20381603, 20933596
- GPX1 (glutathione peroxidase 1): PMID 21867410, 24648102, 19799584, 20138743, 22364844, 23499751
- PTN (pleiotrophin): PMID 21812875, 23178526, 21375485, 21704677, 20620199, 20192945
- POMC (proopiomelanocortin): PMID 20655906, 22182781, 25100947, 22732442, 23933156, 24475032
- CYP17A1 (cytochrome P450 family 17 subfamily A member 1): PMID 23376530, 23200735, 20667998, 22461451, 23591565
- CROT (carnitine O-octanoyltransferase): PMID 23130018, 22477149, 24603808, 21787625, 21132535, 24490620
- DDR2 (discoidin domain receptor tyrosine kinase 2): PMID 21432593, 22246007, 21544747, 24045603, 23791835, 22561603
- ACIN1 (apoptotic chromatin condensation inducer 1): PMID 22176724, 20090902, 23720609, 23192317, 20870159, 21520760
